Organism: Homo sapiens
Source: ChEA3 tissue library, osteoblast
Content: genes co-expressed with the factor in samples of this tissue

Co-expressed genes (300):
CASP2, PPRC1, AGK, CARM1, EIF4G1, LARP4B, HMGXB4, RRP1B, CS, XPO6, MBOAT1, HIRA, ZBTB39, GATAD2A, ANXA2, TJP2, ODF2, EHD1, TAF5L, NUP214, SMARCA4, MED1, AKAP1, CAVIN1, KPNB1,
MYH9, TRPC3, ZNF629, HNRNPUL1, AXL, DROSHA, ARID1A, DDN, HCFC1, TULP3, WDR1, HIC2, CTCF, SENP1, DGCR8, UBTF, SCAF4, SPEN, HNRNPA1P16, NCOA5, TPM4, DHX9, CCAR2, EIF4G2, SLC7A1,
ADNP2, SH3GL1, LMNA, NUP153, DNMT1, BAHCC1, PRRC2A, RAB8A, HNRNPR, NAF1, RP11-315D16.2, MSN, SMAP2, PARVB, WDR82, TCERG1, SIMC1, NUP188, STRN4, CNTF, PDCD11, CHAMP1, LIG3, PRXL2B, GANAB,
PAQR4, CNOT9, RNF4, IL4R, UBR7, NEK3, FSCN1, UHRF1, MYB, UTP20, PURB, KHDRBS1, FAM168B, AKT1, COX10, CAMSAP1, VAV2, USP13, NOL6, TRAK1, THRAP3, NRAS, EIF4H, ARHGDIA, CUL1,
ZNF92, WDR5, DCAF7, RAVER1, SLC25A15, GNA11, SMPD4, URB2, SUPT16H, CKAP5, CDYL2, AFG3L2, ILF3, WDR4, PIGW, TAF4, TMEM109, CCNJ, CAPN1, RP11-381E24.1, SMARCD1, TOP2B, POM121, DDX21, SNTG2,
BRPF1, PRPF8, LARP1, TLN1, PLCB3, SUN2, UBAP2L, SEPTIN9, PRMT2IP, TLCD3A, EDC4, NECTIN1, DNMT3B, TUBB, RASA3, PTBP1, YWHAH, PITRM1, BZW1P2, BEND3, POLR2A, XPO7, TUBB6, TRERF1, ATP6V1C2,
ARHGAP17, MED14, GPD2, SF3B2, ABC13-47488600E17.1, RPTOR, ACTG1, NAGA, XKR8, FMNL3, ZBED4, CTD-2116N17.1, PRKAR2A, STX11, GLYR1, PRKACA, CREB3L1, GEMIN5, CBX5, RP11-343C2.11, LPCAT4, DNAJC11, CBL, DHX38, MSTO2P,
ATP2A2, PTP4A3, PRR22, TCF3, DGKZ, MCM6, ZNF142, FCRLA, UBE3C, POLR1A, MDC1, PBRM1, ANKRD52, FCRLB, SCML2, KREMEN2, NUP50, C4orf46, ASS1P12, DCAF1, POLE, CPAP, MSTO1, FOXK2, PITPNA,
DOT1L, XPO4, TOPBP1, POP1, RTEL1, TTLL4, SRPRA, CABLES2, QRICH1, YWHAZ, SEC14L1P1, POGK, COL5A3, IPO4, U47924.6, E2F8, MED22, DAGLA, MYBBP1A, AC008522.1, SLC25A22, CPSF7, PRDM4, SLC38A12, RPS6KA4,
TNPO3, FAM222A, ENTPD6, VARS1, LASP1, NUP62, BCOR, SRF, JADE3, EARS2, TUBGCP3, TMEM164, NAV2, DUSP7, ELOVL4, KNL1, TRRAP, GAREM2, TATDN2, UBA1, VANGL1, FUS, FIGNL1, MIEF1, ADNP,
NAA15, TICRR, RGMB, SNAPC2, NACC1, ATXN1L, SYNCRIP, DCLRE1B, GTF3C4, WASF2, UGDH, QSOX2, ACTB, FAAP100, MTMR12, USP7, RHOBTB2, TMEM121B, BRD9, GNAI2, NUP205, MCM3AP, FANCC, MOB3A, LMNB2,
PUS7, RIC8A, HGH1, CHST10, EIF3B, GRK2, SNRNP200, OBI1, MKI67, KHSRP, CDK16, HEATR1, TENT4A, SRSF2, PTPN9, SLF2, FOXJ2, SP2, CAD, ARCN1, SETD5, ZNF833P, SMURF1, GCN1, ZNF823

Transcription factor: ELF4 (E74 like ETS transcription factor 4)
